Organism: Mus musculus
Source: MSigDB 2026.2.Mm, Mammalian Phenotype Ontology

Members (105):
- Adgre5 (adhesion G protein-coupled receptor E5)
- Akr1c13 (aldo-keto reductase family 1, member C13)
- Ank1 (ankyrin 1, erythroid)
- Antxr2 (anthrax toxin receptor 2)
- Apcs (amyloid P component, serum)
- Bpgm (2,3-bisphosphoglycerate mutase)
- Casp12 (caspase 12)
- Ccdc50 (coiled-coil domain containing 50)
- Ccdc88b (coiled-coil domain containing 88B)
- Ccr1 (C-C motif chemokine receptor 1)
- Cd14 (CD14 antigen)
- Cd200r1 (CD200 receptor 1)
- Cd274 (CD274 antigen)
- Cd47 (CD47 antigen (Rh-related antigen, integrin-associated signal transducer))
- Ceacam1 (CEA cell adhesion molecule 1)
- Ctsg (cathepsin G)
- Cxcl5 (C-X-C motif chemokine ligand 5)
- Cxcr2 (C-X-C motif chemokine receptor 2)
- Cxcr3 (C-X-C motif chemokine receptor 3)
- Cyld (CYLD lysine 63 deubiquitinase)
- Dpp4 (dipeptidylpeptidase 4)
- Elane (elastase, neutrophil expressed)
- Fcmr (Fc fragment of IgM receptor)
- Fgl2 (fibrinogen-like protein 2)
- Fibcd1 (fibrinogen C domain containing 1)
- Gpr108 (G protein-coupled receptor 108)
- Gucy2c (guanylate cyclase 2c)
- Havcr2 (hepatitis A virus cellular receptor 2)
- Hectd3 (HECT domain E3 ubiquitin protein ligase 3)
- Icam1 (intercellular adhesion molecule 1)
- Ifi35 (interferon-induced protein 35)
- Ifng (interferon gamma)
- Igdcc4 (immunoglobulin superfamily, DCC subclass, member 4)
- Il13 (interleukin 13)
- Il15 (interleukin 15)
- Il1b (interleukin 1 beta)
- Il6ra (interleukin 6 receptor, alpha)
- Jak3 (Janus kinase 3)
- Jchain (immunoglobulin joining chain)
- Kctd9 (potassium channel tetramerisation domain containing 9)
- Khsrp (KH-type splicing regulatory protein)
- Klrk1 (killer cell lectin-like receptor subfamily K, member 1)
- Lsm3 (LSM3 homolog, U6 small nuclear RNA and mRNA degradation associated)
- Marchf5 (membrane associated ring-CH-type finger 5)
- Mmp9 (matrix metallopeptidase 9)
- Mrc1 (mannose receptor, C type 1)
- Mycl (Mycl proto-oncogene, bHLH transcription factor)
- N4bp1 (NEDD4 binding protein 1)
- Ncr1 (natural cytotoxicity triggering receptor 1)
- Nectin1 (nectin cell adhesion molecule 1)
- Nfkb1 (nuclear factor of kappa light polypeptide gene enhancer in B cells 1, p105)
- Nfkbib (nuclear factor of kappa light polypeptide gene enhancer in B cells inhibitor, beta)
- Nkg7 (natural killer cell group 7 sequence)
- Nmi (N-myc (and STAT) interactor)
- Oasl1 (2'-5' oligoadenylate synthetase-like 1)
- Olah (oleoyl-ACP hydrolase)
- Otud3 (OTU domain containing 3)
- Otud7b (OTU domain containing 7B)
- Peli3 (pellino 3)
- Pglyrp2 (peptidoglycan recognition protein 2)
- Pias1 (protein inhibitor of activated STAT 1)
- Pilrb1 (paired immunoglobin-like type 2 receptor beta 1)
- Pklr (pyruvate kinase liver and red blood cell)
- Pla2g2d (phospholipase A2, group IID)
- Pla2g7 (phospholipase A2, group VII (platelet-activating factor acetylhydrolase, plasma))
- Plekha7 (pleckstrin homology domain containing A7)
- Plekhm2 (pleckstrin homology and RUN domain containing M2)
- Ptpn6 (protein tyrosine phosphatase, non-receptor type 6)
- Rag2 (recombination activating gene 2)
- Rhbdf2 (rhomboid 5 homolog 2)
- Rnf115 (ring finger protein 115)
- Rnf122 (ring finger protein 122)
- Rnf123 (ring finger protein 123)
- Rnf144b (ring finger protein 144B)
- Rnf39 (ring finger protein 39)
- Rtp4 (receptor transporter protein 4)
- S100a9 (S100 calcium binding protein A9 (calgranulin B))
- Sdc1 (syndecan 1)
- Sec1
- Siglech (sialic acid binding Ig-like lectin H)
- Slc38a8 (solute carrier family 38, member 8)
- Socs1 (suppressor of cytokine signaling 1)
- Spp1 (secreted phosphoprotein 1)
- Sros1 (non-coding RNA suppressor of Stat1)
- Tap1 (transporter 1, ATP-binding cassette, sub-family B (MDR/TAP))
- Terf2ip (telomeric repeat binding factor 2, interacting protein)
- Thop1 (thimet oligopeptidase 1)
- Tlr2 (toll-like receptor 2)
- Tlr3 (toll-like receptor 3)
- Tmprss2 (transmembrane protease, serine 2)
- Tnfrsf10b (tumor necrosis factor receptor superfamily, member 10b)
- Tnfsf10 (tumor necrosis factor (ligand) superfamily, member 10)
- Trim13 (tripartite motif-containing 13)
- Trim25 (tripartite motif-containing 25)
- Trim29 (tripartite motif-containing 29)
- Trim40 (tripartite motif-containing 40)
- Ube2s (ubiquitin-conjugating enzyme E2S)
- Ucp2 (uncoupling protein 2 (mitochondrial, proton carrier))
- Uggt1 (UDP-glucose glycoprotein glucosyltransferase 1)
- Usp15 (ubiquitin specific peptidase 15)
- Usp21 (ubiquitin specific peptidase 21)
- Usp49 (ubiquitin specific peptidase 49)
- Vtcn1 (V-set domain containing T cell activation inhibitor 1)
- Ythdf3 (YTH N6-methyladenosine RNA binding protein 3)
- Zfyve1 (zinc finger, FYVE domain containing 1)

Set: MP_DECREASED_SUSCEPTIBILITY_TO_INFECTION_INDUCED_MORBIDITY_MORTALITY
reduced likelihood that an organism will display the expected moribund state caused by a pathogenic invasion or from components of or toxins produced by pathogens
Exact source: MP:0009786
